# ZNF346 (zinc finger protein 346)

Organism: Homo sapiens
Source: ChEA3 tissue library, retina
Content: genes co-expressed with the factor in samples of this tissue

Co-expressed genes (300):
IRAK1BP1 FBXW12 ZBTB49 GS1-124K5.2 RP11-507M3.1 ATP6AP1L RP11-43F13.1 NUDT6 SNX29P2 FPGT-TNNI3K MCPH1 XKR4 FAM27E3 MGAT4EP ACTR3B RP11-362F19.2 CFAP74 SPIB RAD9B AACSP1 RP11-147I3.1 TRAPPC3L SMIM8 PMCHL1 NYAP2
SPMIP5 PDZD9 CCL16 CTD-3006G17.2 PXYLP1 CDK4P1 LECT2 SPATA17 KB-1980E6.2 RP11-797H7.1 GTF2IP7 MMAA PATL2 CCDC162P UGT1A7 KLB RP11-2I17.1 RP11-848G14.5 ABCG5 POTEI FAM227B CTD-2554C21.2 SSUH2 RP11-34P1.1 FBXO40
GCM1 IL5RA BTBD7P1 MDS2 RP5-994D16.11 LRRC25 PLIN5 LCN15 MRPS17P1 GTF2IRD2 TRPV6 GABRA2 RSPH10B2 SYCP1 ANKRD20A4P ENPP6 LPO CREG2 PABPC1P11 DNAH12 KCNE1 ASB14 RGSL1 NFAM1 BP-2189O9.2
ARHGEF38 TRIM66 SCRG1 PON3 RP11-64D22.1 ANKRD44 ZNF665 TRIM72 SIGLEC11 MIXL1 PBOV1 RP5-859M6.1 ERN2 IGSF22 VENTXP4 GEMIN6 PTCHD1 SPATA31G1 TMEM116 RP3-499B10.3 CTD-2026D20.3 CCDC27 GAGE1 HSH2D ADRA1A
FAM106A SPRYD4 RP11-177B4.1 MINAR2 NPHP1 CSMD2 SLC28A2 RP11-629F19.1 TSEN2 RP11-617J18.1 GALNTL6 AP000705.8 RPL21P135 NCF1 INSL6 ZNF345 RP11-12A20.7 CHMP1B2P LRRC10 ASPA TECRL AP003068.18 RP11-58E21.1 CELA3B LRRD1
BAGE2 TCTN2 ZBTB8A CCNYL2 DNAAF1 FAM110D HAP1 SLC5A1 METTL6 USP17L11 ITPRID1 SMG1P7 G6PC1 PRKAR1AP1 SLC36A2 C6orf163 EYA3 ACSM3 RP11-358L22.2 TRIM73 ADIPOQ EXOC3L4 SLC71A3P TMEM52B LY6G5C
TMPRSS15 RAB6C-AS1 NLRP12 RP11-820K3.3 RP11-583F2.1 KLRK1 CD300LD MFAP3 SGSM1 RP4-673D20.3 CARD14 AC092933.4 AICDA LILRB5 DMBT1L1 SLC15A1 SLIRP-OT1 ADAM7 RP11-15B24.5 ALG1L2 C12orf56 C1orf167 GUSBP5 RP11-157L3.11 MYCBPAP
FAM221B IGHVII-30-43 ELAPOR1 CRIPTO RP1-130L23.1 AC131263.1 ZKSCAN5 DENND2C GTSF1 ZC3H12D CYP1A2 RP11-570L14.1 FFAR2 TERB1 MCTP2 KRT42P VPS13B ADH4 FAM124B LINC03042 ZNF440 DNAH10 CYP3A43 NPAP1P2 OTUD6A
HRH4 RP11-1109M24.14 AC093826.1 RNF222 RP11-241F15.3 RP11-216M21.1 MTND5P19 DGKB SLC2A14 A1CF ZBTB8B RP11-12A20.6 RP1-223H12.5 UBTFL11 CCL22 C1orf146 RP11-1023L17.2 AKAP4 AKR1B10P2 CDHR3 RP11-452D2.2 CRTAM OVCH1 AC110926.4 ZBTB25
ANKS4B AP4S1 CCDC38 UGGT2 MEFV AKR7L ADAM20P1 IQCF1 NR1H4 MAGEB10 CD180 C1orf105 FCN1 RP11-483G21.3 IZUMO2 PRRG3 PLAC8 CFAP97D1 RP11-551L14.4 MARK2P4 CTRC CCR4 PRR23C PRSS40A CDNF
RP11-368M16.6 APOF BMS1P1 CAMKMT PARP11 SAYSD1 MTCYBP3 GALR1 FOXI2 RNF125 DRC7 TERB2 SLC14A2 ZNF554 SLC36A3 YWHAQP5 SPATA31A7 UGT2A1 HSD17B13 BCL2L14 MTND4P23 LDLRAD1 CYLC2 B4GALNT2 CATIP
MTCYBP11 ANKRD45 CIBAR1P2 SLC2A9 SUCLG2P4 DNAAF6 C4BPA HACD4 PIPSL SSX2B MTND5P12 SCUBE2 ZNF157 ELOCP33 DUOX1 WDR97 ARGFXP2 RP11-548K12.2 STRC IKZF3 AC073657.1 IQANK1 ZNF527 PATE3 OR52E8
